Organism: Sus scrofa
Source: Gene Ontology annotations
Aspect: biological process
Evidence codes: IEA electronic annotation

Genes annotated directly (1):
- SRGAP2 (SLIT-ROBO Rho GTPase activating protein 2): involved in, IEA

GO term: extension of a leading process involved in cell motility in cerebral cortex radial glia guided migration
The rearrangements of the microtubule cytoskeleton that result in the extension of a leading process, where this process is involved in the movement of cells along radial glial cells.
Identifier: GO:0021816
Parent terms: is a modulation of microtubule cytoskeleton involved in cerebral cortex radial glia guided migration; is a pseudopodium assembly
